Organism: Homo sapiens
Source: Harmonizome dataset GO Cellular Component Annotations 2023
Set type: cellular component
Association: gene-cellular component associations from curated gene annotations
Measurement: association by literature curation

Genes (15):
- APOA1 (apolipoprotein A1)
- APOA2 (apolipoprotein A2)
- APOA4 (apolipoprotein A4)
- APOA5 (apolipoprotein A5)
- APOB (apolipoprotein B)
- APOC1 (apolipoprotein C1)
- APOC2 (apolipoprotein C2)
- APOC3 (apolipoprotein C3)
- APOC4 (apolipoprotein C4)
- APOE (apolipoprotein E)
- APOH (apolipoprotein H)
- APOL1 (apolipoprotein L1)
- APOM (apolipoprotein M)
- PCYOX1 (prenylcysteine oxidase 1)
- SELENOS (selenoprotein S)

Set: very-low-density lipoprotein particle
A triglyceride-rich lipoprotein particle that is typically composed of APOB100, APOE and APOCs and has a density of about 1.006 g/ml and a diameter of between 20-80 nm. It is found in blood and transports endogenous products (newly synthesized cholesterol and triglycerides) from the liver. (Gene Ontology, GO_0034361)
Link: http://amigo.geneontology.org/amigo/term/GO:0034361
